# mast cell proliferation (GO:0070662)

Organism: Mus musculus
Source: miEAA, GO Annotations indirect mature

microRNAs (43):
mmu-miR-103-3p mmu-miR-10a-5p mmu-miR-10b-5p mmu-miR-1195 mmu-miR-1199-5p mmu-miR-128-3p mmu-miR-135a-2-3p mmu-miR-137-3p mmu-miR-149-5p mmu-miR-151-5p mmu-miR-15a-5p mmu-miR-17-5p mmu-miR-193b-3p mmu-miR-208a-5p mmu-miR-221-3p mmu-miR-222-3p mmu-miR-223-3p mmu-miR-24-3p mmu-miR-26a-5p mmu-miR-290a-5p mmu-miR-292a-5p mmu-miR-297b-3p mmu-miR-298-5p mmu-miR-301b-3p mmu-miR-3089-5p
mmu-miR-3095-5p mmu-miR-324-3p mmu-miR-339-5p mmu-miR-34b-5p mmu-miR-466a-3p mmu-miR-466d-3p mmu-miR-466e-3p mmu-miR-466l-3p mmu-miR-467g mmu-miR-5101 mmu-miR-5135 mmu-miR-541-5p mmu-miR-665-3p mmu-miR-706 mmu-miR-709 mmu-miR-758-3p mmu-miR-804 mmu-miR-9-5p
